double-stranded DNA endonuclease activity
Bos taurus, Gene Ontology annotations

Catalysis of the hydrolysis of ester linkages within a double-stranded DNA molecule by creating internal breaks.

Identifier: GO:1990238
Synonyms: double-stranded DNA endodeoxyribonuclease activity
Parent terms: is a DNA endonuclease activity; is a hydrolase activity, acting on ester bonds
Aspect: molecular function
Evidence codes: IBA biological aspect of ancestor

Genes annotated directly (1):
- RAG1 (recombination activating 1): contributes to, IBA
